Organism: Homo sapiens
Source: PathWhiz, Enrichment Map gene sets

Genes (1):
- rplS

Pathway: Doxycycline Action Pathway
Identifier: PW000359
